rno-miR-190a-3p
Rattus norvegicus, miRDB v6.0

Method: targets predicted by MirTarget, scored from 50 to 100; a score above 80 is most likely real

Predicted targets, score 80 to 90 (43):
Adm, Apln, Ccdc169, Cdon, Cldn34d, F11r, Garre1, Gpr101, Homer1, Idh3a, Itpka, Kat6a, Klhl14, Lamtor5, Lsm14a, Myo1g, Nr1d2, Nup58, Pank3, Parp9, Pcdh17, Polr1f, Ppp3r1, Pum2, Pxn,
Reck, Rgcc, Rock2, Rp2, Rtn1, Samd4b, Slc7a11, Sp1, Spats1, Spire2, Sv2b, Taf7l, Tmtc3, Triobp, Tspan2, Wdr77, Zbtb7a, Zmynd11

Predicted targets, score 90 to 100 (27):
Folh1 Zdhhc2 Rtn4 Pdcl Akirin1 Dlg3 Hnf4g Epb41l1 Dusp2 Fgfrl1 Slain2 Zbtb35 Crebrf Hif1a Ccna1 Tpp2 Med12 Foxj2 Slc37a1 Tfdp1 Fam13b Bmper Snx7 Pi4k2b Fat1
Cd226 Rag2

Transcript models since retired from RefSeq, score 80 or more (2):
- NM_001014170
- NM_001107095
